MIR1180 (Homo sapiens): relations recorded in curated interaction databases

MIR1180 interacts with AGO2 (BioGRID) [PMID 32782238].